GO term: UFM1 transferase activity
Species: Danio rerio
Database: Gene Ontology annotations
Description: Catalysis of the transfer of UFM1 from one protein to another via the reaction X-UFM1 + Y = Y-UFM1 + X, where both X-UFM1 and Y-UFM1 are covalent linkages.
Identifier: GO:0071568
Parent terms: is a ubiquitin-like protein transferase activity
Child terms with annotated genes: UFM1 conjugating enzyme activity (1); UFM1 ligase activity (1)
Aspect: molecular function
Evidence codes: IBA biological aspect of ancestor

Genes annotated directly (2):
- ufc1 (ubiquitin-fold modifier conjugating enzyme 1): enables, IBA
- ufl1 (UFM1-specific ligase 1): enables, IBA
